# very long-chain fatty acid biosynthetic process

Organism: Canis lupus familiaris
Source: Gene Ontology annotations
Aspect: biological process
Evidence codes: IBA biological aspect of ancestor; IEA electronic annotation; ISS sequence or structural similarity

The chemical reactions and pathways resulting in the formation of a very long-chain fatty acid. A very long-chain fatty acid has an aliphatic tail containing more than 22 carbons.

Genes annotated directly (7):
- TECRL (trans-2,3-enoyl-CoA reductase like): involved in, IEA
- HACD3 (3-hydroxyacyl-CoA dehydratase 3): involved in, IBA; IEA
- HACD2 (3-hydroxyacyl-CoA dehydratase 2): involved in, IBA; IEA
- ELOVL6 (ELOVL fatty acid elongase 6): involved in, IEA
- TECR (trans-2,3-enoyl-CoA reductase): involved in, IEA
- HACD1 (3-hydroxyacyl-CoA dehydratase 1): involved in, IBA; IEA; ISS
- HACD4 (3-hydroxyacyl-CoA dehydratase 4): involved in, IBA; IEA

Genes annotated directly: involved in, IEA; IBA (6):
- ELOVL3 (ELOVL fatty acid elongase 3)
- ELOVL7 (ELOVL fatty acid elongase 7)
- ELOVL1 (ELOVL fatty acid elongase 1)
- ELOVL4 (ELOVL fatty acid elongase 4)
- ELOVL2 (ELOVL fatty acid elongase 2)
- ELOVL5 (ELOVL fatty acid elongase 5)

Identifier: GO:0042761
Synonyms: very-long-chain fatty acid anabolism; very-long-chain fatty acid biosynthesis; very-long-chain fatty acid biosynthetic process; very-long-chain fatty acid formation; very-long-chain fatty acid synthesis
Parent terms: is a very long-chain fatty acid metabolic process; is a fatty acid biosynthetic process
